Organism: Homo sapiens
Source: miEAA, NPInter mature

microRNAs (47):
hsa-miR-30b-3p, hsa-miR-1297, hsa-miR-26b-3p, hsa-miR-2117, hsa-miR-3065-3p, hsa-miR-106b-3p, hsa-miR-4465, hsa-miR-106a-3p, hsa-miR-302a-3p, hsa-miR-511-5p, hsa-miR-20a-3p, hsa-miR-519b-3p, hsa-miR-33a-3p, hsa-miR-182-3p, hsa-miR-127-3p, hsa-miR-1236-3p, hsa-miR-145-3p, hsa-miR-20b-3p, hsa-miR-93-3p, hsa-miR-520h, hsa-miR-519d-3p, hsa-miR-526b-3p, hsa-miR-513b-5p, hsa-miR-545-3p, hsa-miR-4307,
hsa-miR-519c-3p, hsa-miR-4284, hsa-miR-4277, hsa-miR-410-3p, hsa-miR-519a-3p, hsa-miR-548g-3p, hsa-miR-17-3p, hsa-miR-616-3p, hsa-miR-548p, hsa-miR-26a-2-3p, hsa-miR-5195-3p, hsa-miR-296-3p, hsa-miR-16-2-3p, hsa-miR-1257, hsa-miR-3163, hsa-miR-520g-3p, hsa-miR-4326, hsa-miR-195-3p, hsa-miR-4253, hsa-miR-922, hsa-miR-1305, hsa-miR-607

microRNA set: TBC1D15
